Organism: Homo sapiens
Source: DSigDB
Evidence: PubChem bioassay activity

Targets (4):
- ESR1 (estrogen receptor 1): Potency 43.6412 uM; Ratio Potency (uM) 54.941 uM
- CYP19A1 (cytochrome P450 family 19 subfamily A member 1): Potency 61.1306 uM
- NR1H4 (nuclear receptor subfamily 1 group H member 4)
- AR (androgen receptor): Ratio Potency (uM) 16.0903 uM; Potency 17.3739 uM

Compound: Nelivaptan
